regulation of intestinal lipid absorption
Gallus gallus, Gene Ontology annotations

Any process that modulates the frequency, rate or extent of intestinal lipid absorption.

Identifier: GO:1904729
Parent terms: is a regulation of intestinal absorption
Regulates: regulates intestinal lipid absorption
Child terms with annotated genes: regulation of intestinal cholesterol absorption (4); negative regulation of intestinal lipid absorption (2); positive regulation of intestinal lipid absorption (2)
Aspect: biological process
Evidence codes: IEA electronic annotation

Genes annotated directly (1):
- ENPP7 (ectonucleotide pyrophosphatase/phosphodiesterase 7): involved in, IEA

Further genes annotated to more specific terms (3):
- LPCAT3 (lysophosphatidylcholine acyltransferase 3)
- ABCG8 (ATP binding cassette subfamily G member 8)
- ABCG5 (ATP binding cassette subfamily G member 5)
